pci
Homo sapiens, Harmonizome dataset GeneRIF Biological Term Annotations

Set type: biological term
Association: gene-biological term associations from literature-supported statements describing functions of genes
Measurement: association by literature curation

Genes (36):
ADIPOQ, ADRB1, ADRB2, ANGPT1, ANGPT2, ANXA5, CCL2, CCL5, CD40LG, CPB2, CRP, CST3, CXCL10, CYP2C19, CYP2C9, ECE1, EPHX2, EPO, F2, HBA1, IL6, ITGAV, ITGB3, MIR92A1, MMP2,
MMP9, NPPB, NPY, P2RY12, PON1, SERPINA5, TLR3, TLR4, TNFSF10, TNNI3, TNNT2
